pustulosis of palm and sole
Rattus norvegicus, Rat Genome Database disease ontology annotations

Identifier: DOID:4398
Synonyms: acropustulosis; palmoplantar pustulosis; pustular psoriasis of the palms and/or soles
Parent terms: is a dermatitis; is a psoriasis
Evidence codes: ISO sequence orthology

Genes annotated directly (2):
- Lta (lymphotoxin alpha): ISO PMID:12691703
- Tnf (tumor necrosis factor): ISO PMID:12691703

Shown not to apply (1):
- Tnf : no association, ISO PMID:11019918
